Organism: Gallus gallus
Source: Gene Ontology annotations
Aspect: molecular function
Evidence codes: IBA biological aspect of ancestor; IEA electronic annotation

Genes annotated directly (2):
- STIM1 (stromal interaction molecule 1): enables, IEA; IBA
- STIM2 (stromal interaction molecule 2): enables, IEA; IBA

Genes annotated directly: enables, IEA (12):
- ATP2A2 (ATPase sarcoplasmic/endoplasmic reticulum Ca2+ transporting 2)
- ATP2A3 (ATPase sarcoplasmic/endoplasmic reticulum Ca2+ transporting 3)
- CACNB4
- CACNG4
- CALM1 (calmodulin 1)
- CAV3 (caveolin 3)
- GRM3 (glutamate metabotropic receptor 3)
- GRM7 (glutamate metabotropic receptor 7)
- PRKCB (protein kinase C beta)
- RASA3 (RAS p21 protein activator 3)
- TSPAN13 (tetraspanin 13)
- YWHAE (tyrosine 3-monooxygenase/tryptophan 5-monooxygenase activation protein epsilon)

Genes annotated directly: enables, IBA (7):
REM1, CABP4, STAC, CACNG1, CABP2, CABP1, RRAD

Further genes annotated to more specific terms (4):
ITPR1, PACSIN3, SLC30A1, STX1A

GO term: calcium channel regulator activity
Modulates the activity of a calcium channel.
Identifier: GO:0005246
Parent terms: is a ion channel regulator activity
Child terms with annotated genes: calcium channel inhibitor activity (6)
